Organism: Homo sapiens
Source: Enrichr library DisGeNET
Set type: genes associated with a disease
Resource: https://www.disgenet.org

Genes (10):
ARHGAP24, CAV1, KCNE1, KCNH2, KCNQ1, MYH6, NOS1AP, SCN10A, SCN5A, TBX5

Gene set: Electrocardiogram
